Set: regulation of nuclear division
Species: Homo sapiens
Database: Harmonizome dataset GO Biological Process Annotations 2025
Description: Any process that modulates the frequency, rate or extent of nuclear division, the partitioning of the nucleus and its genetic information. (Gene Ontology, GO_0051783)
Link: http://amigo.geneontology.org/amigo/term/GO:0051783
Set type: biological process
Association: gene-biological process associations from curated gene annotations
Measurement: association by literature curation

Genes (20):
- CDCA2 (cell division cycle associated 2)
- CDC25C (cell division cycle 25C)
- CCDC8 (coiled-coil domain containing 8 subunit of 3M complex)
- RCC1 (regulator of chromosome condensation 1)
- PRMT5 (protein arginine methyltransferase 5)
- PDXP (pyridoxal phosphatase)
- PDZD2 (PDZ domain containing 2)
- NEK2 (NIMA related kinase 2)
- KIF20B (kinesin family member 20B)
- OBSL1 (obscurin like cytoskeletal adaptor 1)
- L3MBTL1 (L3MBTL histone methyl-lysine binding protein 1)
- MKI67 (marker of proliferation Ki-67)
- FBXO43 (F-box protein 43)
- CUL7 (cullin 7)
- PKMYT1 (protein kinase, membrane associated tyrosine/threonine 1)
- CUL9 (cullin 9)
- BORA (BORA aurora kinase A activator)
- FBXO5 (F-box protein 5)
- CAV2 (caveolin 2)
- DAPK3 (death associated protein kinase 3)
